# pyrophosphatase activity

Organism: Rattus norvegicus
Source: Gene Ontology annotations
Aspect: molecular function
Further genes annotated only to more specific terms: 761
Evidence codes: IEA electronic annotation; ISO sequence orthology; ISS sequence or structural similarity

Catalysis of the hydrolysis of a pyrophosphate bond (diphosphate bond) between two phosphate groups.

Genes annotated directly (5):
- Alpl (alkaline phosphatase, biomineralization associated): enables, ISS; IEA; ISO
- Dctpp1 (dCTP pyrophosphatase 1): enables, ISO
- Enpp1 (ectonucleotide pyrophosphatase/phosphodiesterase 1): enables, ISO
- Phospho1 (phosphoethanolamine/phosphocholine phosphatase 1): enables, IEA; ISO
- Ppa1 (inorganic pyrophosphatase 1): enables, ISO

Genes annotated directly: enables, IEA (7):
- Enpp3 (ectonucleotide pyrophosphatase/phosphodiesterase 3)
- LOC134484128 (diphosphoinositol polyphosphate phosphohydrolase 3-alpha)
- Nudt11 (nudix hydrolase 11)
- Nudt13 (nudix hydrolase 13)
- Nudt3 (nudix hydrolase 3)
- Nudt4 (nudix hydrolase 4)
- Prune1 (prune exopolyphosphatase 1)

Identifier: GO:0016462
Parent terms: is a hydrolase activity, acting on acid anhydrides, in phosphorus-containing anhydrides
Child terms with annotated genes: endopolyphosphatase activity (1); diacylglycerol diphosphate phosphatase activity (3); acylphosphatase activity (2); apyrase activity (5); exopolyphosphatase activity (1); inorganic diphosphate phosphatase activity (4); dinucleotide phosphatase activity (9); diphosphoinositol-polyphosphate diphosphatase activity (4); UDP-sugar diphosphatase activity (2); bis(5'-nucleosyl)-tetraphosphatase activity (3); guanosine-5'-triphosphate,3'-diphosphate diphosphatase activity (1); coenzyme A diphosphatase activity (5); nucleoside diphosphate phosphatase activity (19); ribonucleoside triphosphate phosphatase activity (714); ADP-sugar pyrophosphatase activity (2); DNA 5'-adenosine monophosphate hydrolase activity (1); mRNA 5'-diphosphatase activity (1); bis(5'-adenosyl)-pentaphosphatase activity (1); nucleoside triphosphate diphosphatase activity (10); adenosine-tetraphosphatase activity (1); ADP-ribose diphosphatase activity (5); bis(5'-adenosyl)-triphosphatase activity (3); CDP-glycerol diphosphatase activity (1); thiamine triphosphate phosphatase activity (1); inorganic triphosphate phosphatase activity (2); GDP-mannose hydrolase activity (1); isoprenoid diphosphate phosphatase activity (4); RNA NAD-cap (NMN-forming) hydrolase activity (2); DNA-3'-diphospho-5'-guanosine diphosphatase activity (1); mRNA 5'-triphosphate monophosphatase activity (1); 5'-(N(7)-methyl 5'-triphosphoguanosine)-[mRNA] diphosphatase activity (2); 5'-(N(7)-methylguanosine 5'-triphospho)-[mRNA] hydrolase activity (6)
